# gas transport

Organism: Homo sapiens
Source: Harmonizome dataset GO Biological Process Annotations
Set type: biological process
Association: gene-biological process associations from curated gene annotations
Measurement: association by literature curation

The directed movement of substances that are gaseous in normal living conditions into, out of or within a cell, or between cells, by means of some agent such as a transporter or pore. (Gene Ontology, GO_0015669)

Genes (18):
ADGB AQP1 AQP4 AQP5 CYGB HBB HBD HBE1 HBG1 HBG2 HBM HBQ1 HBZ IPCEF1 MB MYC NGB RHAG

Link: http://amigo.geneontology.org/amigo/term/GO:0015669
